Organism: Homo sapiens
Source: miEAA, GO Annotations indirect mature

microRNAs (36):
hsa-miR-4271, hsa-miR-335-5p, hsa-miR-1297, hsa-miR-6510-5p, hsa-miR-151b, hsa-miR-26b-5p, hsa-miR-1305, hsa-miR-4750-3p, hsa-miR-4747-5p, hsa-miR-449b-3p, hsa-miR-6722-3p, hsa-miR-3173-3p, hsa-miR-5196-5p, hsa-miR-151a-5p, hsa-miR-505-5p, hsa-miR-4725-3p, hsa-miR-26a-5p, hsa-miR-4786-3p, hsa-miR-498-5p, hsa-miR-708-3p, hsa-miR-6715b-3p, hsa-miR-1909-3p, hsa-miR-3120-3p, hsa-miR-4465, hsa-miR-221-3p,
hsa-miR-4779, hsa-miR-6875-3p, hsa-miR-6891-5p, hsa-miR-6780b-5p, hsa-miR-4659a-3p, hsa-miR-6783-5p, hsa-miR-4533, hsa-miR-676-5p, hsa-miR-7844-5p, hsa-miR-4659b-3p, hsa-miR-4256

microRNA set: negative regulation of lipid biosynthetic process (GO:0051055)
